Organism: Homo sapiens
Source: Enrichr library GO Biological Process 2026
Set type: genes annotated to a Gene Ontology biological process
Resource: http://www.geneontology.org/

Genes (59):
AR MKKS SALL1 CCDC182 FGF8 SOX8 PRKACG WNT5A BIK LHCGR SOX9 KITLG GATA4 BASP1 NR2F2 CYP19A1 TEX19 C18orf63 WNT2B NCOA4 SIX4 AKR1C3 TGFB2 AMH FGF9
GATA6 MSH2 QSOX2 ADAM21 LRP2 UTF1 ADAM29 TFAP2C MEA1 INHBA ADAM32 WNT4 ZFP42 ADAM18 GATA3 IRX5 SOX15 KIT ADAM20 DNAAF11 SRD5A2 MAMLD1 NR0B1 SRD5A1 ADAM2
FSHR GATA1 ADAM30 RBMY1B CSDE1 WT1 NR5A1 NUP107 LHB

Gene list: Gonad Development (GO:0008406)
